Organism: Homo sapiens
Source: MSigDB 2026.2.Hs, GO molecular function

Members (30):
- CACNG2 (calcium voltage-gated channel auxiliary subunit gamma 2)
- CACNG3 (calcium voltage-gated channel auxiliary subunit gamma 3)
- CACNG4 (calcium voltage-gated channel auxiliary subunit gamma 4)
- CACNG8 (calcium voltage-gated channel auxiliary subunit gamma 8)
- CDK5 (cyclin dependent kinase 5)
- CDK5R1 (cyclin dependent kinase 5 regulatory subunit 1)
- DLG1 (discs large MAGUK scaffold protein 1)
- DLG2 (discs large MAGUK scaffold protein 2)
- DLG3 (discs large MAGUK scaffold protein 3)
- DLG4 (discs large MAGUK scaffold protein 4)
- DRD2 (dopamine receptor D2)
- FLOT1 (flotillin 1)
- GRIPAP1 (GRIP1 associated protein 1)
- IGSF11 (immunoglobulin superfamily member 11)
- MAP1A (microtubule associated protein 1A)
- MT-ND2 (mitochondrially encoded NADH dehydrogenase 2)
- NEDD4 (NEDD4 E3 ubiquitin protein ligase)
- NETO1 (neuropilin and tolloid like 1)
- NETO2 (neuropilin and tolloid like 2)
- NSF (N-ethylmaleimide sensitive factor, vesicle fusing ATPase)
- NSG1 (neuronal vesicle trafficking associated 1)
- OPHN1 (oligophrenin 1)
- PTK2B (protein tyrosine kinase 2 beta)
- RAPSN (receptor associated protein of the synapse)
- SHANK1 (SH3 and multiple ankyrin repeat domains 1)
- SHANK2 (SH3 and multiple ankyrin repeat domains 2)
- SHANK3 (SH3 and multiple ankyrin repeat domains 3)
- SHISA6 (shisa family member 6)
- SQSTM1 (sequestosome 1)
- SRC (SRC proto-oncogene, non-receptor tyrosine kinase)

Gene list: GOMF_IONOTROPIC_GLUTAMATE_RECEPTOR_BINDING
ionotropic glutamate receptor binding
Exact source: GO:0035255
